# positive regulation of vascular wound healing

Organism: Canis lupus familiaris
Source: Gene Ontology annotations
Aspect: biological process
Evidence codes: IEA electronic annotation

Any process that increases the rate, frequency, or extent of blood vessel formation when new vessels emerge from the proliferation of pre-existing blood vessels and contribute to the series of events that restore integrity to damaged vasculature.

Genes annotated directly (2):
- FOXC2 (forkhead box C2): involved in, IEA
- XBP1 (X-box binding protein 1): involved in, IEA

Identifier: GO:0035470
Parent terms: is a positive regulation of angiogenesis; is a regulation of vascular wound healing; is a positive regulation of wound healing
Regulates: positively regulates vascular wound healing
